# NFXL1 (nuclear transcription factor, X-box binding like 1)

Organism: Homo sapiens
Source: ChEA3 tissue library, lung
Content: genes co-expressed with the factor in samples of this tissue

Co-expressed genes (300):
ZSCAN9, SDAD1, G2E3, NUDCD1, SLC35F2, COX7BP1, ABCE1, YWHAZ, PGM2, ZNF614, PPIL1, FASTKD2, FAM86JP, BTF3L4P2, C19orf18, THOC3, GPATCH4, RAN, RAE1, EIF3H, ORC5, VWDE, MTX2, GTF2F2, PTRH2,
NAA15, MTMR4, C8orf33, UTP23, DCAF13, MSL3B, BTF3L4, ESF1, RFXAP, WDR75, DHX15, RPP40, DHX35, MRPL16, HTR2C, IWS1, FASTKD3, GART, TACO1, FARSB, ZNF92, TMEM156, NIFK, YAE1, POLR1B,
PAICS, RP11-345J4.5, NLE1, MRPL50, METTL23, RPP21, NOC3L, ABCA11P, VIRMA, GRPEL1, SRPK1, PUM3, TMEM223, NCBP1, NFYA, EMBP1, WDR5, PPAT, TCEAL6, LRIF1, DCUN1D5, RPL30, METTL5, PUF60, RP11-168A11.4,
TMA16, SLC39A11, RP11-78F17.3, GNPNAT1, ATP5ME, NDUFAF2, HOMER2P1, TIMM23, ZNF815P, AC068522.4, IDH3B, JPT1, TIMM8A, UBR7, BZW2, MAEL, PRMT5, ABITRAM, SNRPE, RP11-715L17.1, SLC25A12, CENPW, TRERF1, MRPL13, MRPL15,
EIF3E, PGAM1P7, ACTL6A, ZSCAN12, RP11-423H2.1, LRRC61, MRPS9, METAP1, CCT5, POLR1F, SLC39A4, RARS1, NAA35, CEBPZ, RP11-754I20.1, HMGB1P11, RAC1P9, CCT8, PCID2, ATIC, RPS3, ZNF134, TRIM27, TTF2, MSANTD4,
RP11-21I4.3, KB-1562D12.3, C1GALT1C1, PSMD5, SLC67A1-AS, HNRNPDLP4, TMEM216, UCHL5, RP11-20I20.1, XAGE1A, RIOK1, CBX3P9, PHF19, SLC38A1, UMPS, TAF11, PDP1, OCIAD2, EEF1E1, AC018696.1, CYCSP51, DMAC1, NIPSNAP1, RP11-167P23.4, GPN1,
GUF1, CBX3, RASA1, TIMCC, CYRIB, MDH2, NR2C2AP, CSH2, CENPE, SCFD1, PSMA5, CRYBA2, COIL, LINC00431, SLC30A9, USP14, PYCR1, ZNF544, GCSHP5, SNRPG, RP11-758I14.3, MRPL19, LY6K, CDK7, ASNS,
MRPL3, RP11-111K18.1, OLA1, CTBP2P1, ALG6, SLC25A15P4, EXOSC2, RNMT, FANCL, AC083863.5, ZNF138, SUPT3H, MRPL35, IGHVIII-38-1, NUP54, PSMB1, SERPINB4, COX7B2, RP11-541M12.3, UTP18, HNRNPA1P16, GTF2IP6, GPHRA, OXLD1, MAGEA8,
RPS24P17, RP11-552F3.12, RP11-263F14.3, DSCR8, PRMT3, PAGE5, EIF3M, TRMT61B, RPF2, CU104787.1, SLC20A1, RP11-342F17.1, MMADHC, ERCC8, SDHDP2, FMR1NB, MRPL58, FBXO4, INPP4B, ZNF827, TAF7, EI24P2, PTPDC1, OR6L1P, TRMT10A,
SSBP1, MRPL11, CSTF2, NOP16, AC126544.4, PSMA3, NUP153, RP11-408P14.1, CRABP2, PRDX2, CYC1, PCDHA1, DCAF17, NUP160, CEP57, ATPSCKMT, SIKE1, RFC1, TNFRSF10A, ITPA, NOB1, AC016577.1, ZNF146, AF186192.5, SUPT16H,
TRMT13, MEIOB, EPRS1, FIGNL1, MAGEA2, MTNAP1, RP11-366M4.11, CSAG1, RSL1D1, PSMC5, MAGEA12, AASDH, NXF2, FRMD5, SNRPB2, ZFP62, PTMA, MRFAP1L1, CDCA4, AC097721.1, NIF3L1, CRIP2, C18ORF21, COMMD8, LAGE3,
NAA20, FUBP1, FOXRED2, DSCC1, XAGE1B, LRR1, SURF2, MCEE, ZNF733P, RP11-63K6.1, ZSCAN26, ATP5PB, ZBTB33, SASS6, TARS1, GAGE13, RPL7, OR51B4, XPO5, KRTDAP, PPIAP29, BYSL, LSM7, CWC27, PSMG1
